NHS (Homo sapiens): relations recorded in MSigDB transcription factor motif sets

NHS has its expression controlled by JUN; PAX2; SP1; TFCP2; ZBTB14.